Organism: Mus musculus
Source: miEAA, miRWalk GO mature

microRNAs (13):
mmu-miR-19b-3p, mmu-miR-30e-5p, mmu-miR-324-3p, mmu-miR-9-5p, mmu-miR-17-5p, mmu-miR-297a-5p, mmu-miR-181a-5p, mmu-miR-758-3p, mmu-miR-149-5p, mmu-miR-15a-5p, mmu-miR-223-3p, mmu-miR-340-5p, mmu-miR-155-5p

microRNA set: GO0008195 phosphatidate phosphatase activity
